# reciprocal meiotic recombination

Organism: Drosophila melanogaster
Source: Gene Ontology annotations
Aspect: biological process
Evidence codes: IBA biological aspect of ancestor; IEA electronic annotation; IMP mutant phenotype; TAS traceable author statement

The cell cycle process in which double strand breaks are formed and repaired through a single or double Holliday junction intermediate. This results in the equal exchange of genetic material between non-sister chromatids in a pair of homologous chromosomes. These reciprocal recombinant products ensure the proper segregation of homologous chromosomes during meiosis I and create genetic diversity.

Genes annotated directly (25):
- c(3)G (crossover suppressor on 3 of Gowen): involved in, IMP PMID:18957704
- spn-A (spindle A): involved in, IBA
- spn-D (spindle D): involved in, TAS PMID:10021357; IMP PMID:18957704
- vilya (vilya): involved in, IEA
- pch2 (pachytene checkpoint 2): involved in, IBA
- mus312 (mutagen-sensitive 312): involved in, IMP PMID:12504024
- mei-41 (meiotic 41): involved in, IMP PMID:10855494; IMP PMID:18957704; IMP PMID:4625747
- p53 (p53): involved in, IMP PMID:20522776
- nenya (nenya): involved in, IEA
- mei-218 (meiotic 218): involved in, TAS PMID:11809824; IMP PMID:18957704; IMP PMID:4625747
- rec (recombination-defective): involved in, IMP PMID:14676427; IMP PMID:16189551; IMP PMID:18957704
- mei-9 (meiotic 9): involved in, IMP PMID:12504024; IMP PMID:18957704; IMP PMID:4625747
- mei-217 (meiotic 217): involved in, IMP PMID:10747066
- Klp3A (Kinesin-like protein at 3A): involved in, IMP PMID:4625747
- okr (okra): involved in, IMP PMID:18957704; IBA
- Ercc1 (Ercc1): involved in, IMP PMID:15944364
- mus304 (mutagen-sensitive 304): involved in, IMP PMID:10733527
- narya (narya): involved in, IEA
- Blm (Bloom syndrome helicase): involved in, IMP PMID:17507683; IEA
- Rad51D (Rad51 recombinase D): involved in, IBA
- mei-P22 (meiotic P22): involved in, TAS PMID:10855494; IMP PMID:12242237; IMP PMID:18957704; IMP PMID:9452390
- hdm (hold'em): involved in, IMP PMID:18957704
- mei-W68 (meiotic W68): involved in, TAS PMID:10830165; TAS PMID:10855494; IMP PMID:18957704; IMP PMID:9452390; 1 more
- mei-38 (meiotic 38): involved in, IMP PMID:4625747
- spn-B (spindle B): involved in, TAS PMID:10449356

Further genes annotated to more specific terms (11):
- Brca2 (BRCA2, DNA repair associated)
- c(2)M (crossover suppressor on 2 of Manheim)
- CG42391 (uncharacterized protein)
- CG8679 (uncharacterized protein)
- corolla (corolla)
- Fancd2 (Fancd2)
- Mcm5 (Minichromosome maintenance 5)
- mus81 (mus81)
- Top2 (Topoisomerase 2)
- trem (trade embargo)
- Xpc (Xeroderma pigmentosum, complementation group C)

Identifier: GO:0007131
Synonyms: gene conversion with reciprocal crossover
Parent terms: is a reciprocal homologous recombination; is a meiotic cell cycle process; part of meiosis I
Child terms with annotated genes: resolution of meiotic recombination intermediates (10); meiotic DNA double-strand break processing involved in reciprocal meiotic recombination (2); meiotic mismatch repair involved in reciprocal meiotic recombination (1); meiotic DNA repair synthesis involved in reciprocal meiotic recombination (1); meiotic DNA double-strand break formation involved in reciprocal meiotic recombination (1); double-strand break repair involved in meiotic recombination (2)
